# sequence-specific mRNA binding

Organism: Macaca mulatta
Source: Gene Ontology annotations
Aspect: molecular function
Evidence codes: IBA biological aspect of ancestor; IEA electronic annotation

Binding to messenger RNA (mRNA) of a specific nucleotide composition or a specific sequence motif.

Genes annotated directly (2):
- ETF1 (eukaryotic translation termination factor 1): enables, IBA
- SHFL (shiftless antiviral inhibitor of ribosomal frameshifting): enables, IBA; IEA

Genes annotated directly: enables, IEA (7):
- LARP6 (La ribonucleoprotein 6, translational regulator)
- DHX9 (DExH-box helicase 9)
- NOVA1 (NOVA alternative splicing regulator 1)
- NOVA2 (NOVA alternative splicing regulator 2)
- FMR1 (Fragile X messenger ribonucleoprotein 1)
- TYMS (thymidylate synthetase)
- RBM24 (RNA binding motif protein 24)

Identifier: GO:1990825
Parent terms: is a mRNA binding
